Relations of Homo sapiens OR8U8 in curated interaction databases, through Pathway Commons

OR8U8 interacts with ACTC1 (IntAct/BioGRID) [PMID 30021884].